Disease: hyperekplexia 3
Species: Caenorhabditis elegans
Database: Alliance of Genome Resources disease annotations
Description: A hyperekplexia that has material basis in homozygous or compound heterozygous mutation in the SLC6A5 gene on chromosome 11p15.
Identifier: DOID:0060698
Synonyms: HKPX3; SLC6A5-related condition
Parent terms: is a autosomal dominant disease; is a autosomal recessive disease; is a hyperekplexia
Evidence codes: IEA electronic annotation

Associated genes (1):
- snf-6 (Sodium-dependent acetylcholine transporter): implicated via orthology, IEA based on SLC6A5 (Hsa), Slc6a5 (Mmu)
